Organism: Homo sapiens
Source: Gene Ontology annotations
Aspect: biological process
Evidence codes: IBA biological aspect of ancestor; IEA electronic annotation; ISS sequence or structural similarity

Genes annotated directly (1):
- BDH2 (3-hydroxybutyrate dehydrogenase 2): involved in, ISS; IBA; IEA

GO term: siderophore biosynthetic process
The chemical reactions and pathways resulting in the formation of siderophores, low molecular weight Fe(III)-chelating substances made by aerobic or facultatively anaerobic bacteria, especially when growing under iron deficient conditions. The complexes of Fe(3+)-siderophores have very high stability constants and are taken up by specific transport systems by microorganisms; the subsequent release of iron requires enzymatic action.
Identifier: GO:0019290
Synonyms: siderophore anabolism; siderophore biosynthesis; siderophore formation; siderophore synthesis
Parent terms: is a siderophore metabolic process; is a nonribosomal peptide biosynthetic process; is a secondary metabolite biosynthetic process
